Organism: Drosophila melanogaster
Source: TransmiR v3, ChIP-seq

Level 1: binding at a predicted promoter (26):
- dme-mir-10
- dme-mir-1010
- dme-mir-10404
- dme-mir-11
- dme-mir-12
- dme-mir-2282
- dme-mir-283
- dme-mir-2a-1
- dme-mir-2a-2
- dme-mir-2b-1
- dme-mir-2b-2
- dme-mir-304
- dme-mir-315
- dme-mir-4910
- dme-mir-4949
- dme-mir-4954
- dme-mir-4962
- dme-mir-7
- dme-mir-8
- dme-mir-92a
- dme-mir-92b
- dme-mir-9383
- dme-mir-967
- dme-mir-997
- dme-mir-998
- dme-mir-iab-8

Transcription factor: hb (hunchback)
